Relations of Homo sapiens ACKR1 in curated interaction databases, through Pathway Commons

ACKR1 interacts with CCL17 (HPRD) [PMID 13679391]; CCL2 (BioGRID/HPRD) [PMID 13679391]; CCL5 (HPRD) [PMID 12081195]; CCL7 (HPRD) [PMID 13679391]; CCL8 (HPRD) [PMID 13679391]; CCR5 (IntAct) [PMID 18230715]; CXCL1 (DIP/BioGRID/HPRD) [PMID 7592830, 13679391]; CXCL5 (HPRD) [PMID 13679391]; CXCL8 (DIP/HPRD) [PMID 7592830, 8558064, 9195930, 9921412, 10206993]; MTNR1B (BioGRID) [PMID 26514267].